# abnormal intestinal villus goblet cell morphology

Organism: Mus musculus
Source: Mouse Genome Informatics, Mammalian Phenotype annotations of single-gene genotypes

any structural anomaly of the glandular simple columnar epithelial cell found in the mucosal lining of the villi of the small intestine, whose primary function is to secrete gel-forming mucins, the major components of mucus

Genes whose perturbation gives this phenotype (1):
- Usp22 (ubiquitin specific peptidase 22): Usp22<tm1a(KOMP)Wtsi>/Usp22<tm1a(KOMP)Wtsi> PMID:26431380

Further genes annotated to more specific terms (4):
- Cldn15 (claudin 15)
- Arhgap17 (Rho GTPase activating protein 17)
- Cftr (CF transmembrane conductance regulator)
- Lpo (lactoperoxidase)

Identifier: MP:0013794
Parent terms: is a abnormal small intestine goblet cell morphology
Child terms with annotated genes: abnormal duodenal goblet cell morphology (1); abnormal ileal goblet cell morphology (3); abnormal jejunal goblet cell morphology (1); abnormal intestinal villus goblet cell number (1)
